Organism: Homo sapiens
Source: Human Phenotype Ontology gene annotations

Genes with this phenotype in their diseases (70):
- ACTB (actin beta): Baraitser-Winter cerebrofrontofacial syndrome (ORPHA:2995, frequent)
- ACTG1 (actin gamma 1): Baraitser-Winter cerebrofrontofacial syndrome (ORPHA:2995, frequent)
- ALDH18A1 (aldehyde dehydrogenase 18 family member A1): cutis laxa, autosomal dominant 3 (OMIM:616603, 4/7); Autosomal dominant cutis laxa (ORPHA:90348, occasional)
- ALG9 (ALG9 alpha-1,2-mannosyltransferase): ALG9-CDG (ORPHA:79328, occasional)
- AMER1 (APC membrane recruitment protein 1): Osteopathia striata-cranial sclerosis syndrome (ORPHA:2780, frequent)
- ATP6V0A2 (ATPase H+ transporting V0 subunit a2): wrinkly skin syndrome (OMIM:278250)
- ATP7A (ATPase copper transporting alpha): Occipital horn syndrome (ORPHA:198, very frequent)
- BICRA (BRD4 interacting chromatin remodeling complex associated protein): Coffin-Siris syndrome 12 (OMIM:619325, 1/12)
- CASZ1 (castor zinc finger 1): 1p36 deletion syndrome (ORPHA:1606, frequent)
- CHST14 (carbohydrate sulfotransferase 14): Ehlers-Danlos syndrome, musculocontractural type 1 (OMIM:601776)
- CREBBP (CREB binding lysine acetyltransferase): Rubinstein-Taybi syndrome due to CREBBP mutations (OMIM:180849)
- CRTAP (cartilage associated protein): osteogenesis imperfecta type 7 (OMIM:610682)
- CTNNB1 (catenin beta 1): Osteopathia striata-cranial sclerosis syndrome (ORPHA:2780, frequent)
- CTSK (cathepsin K): Pycnodysostosis (ORPHA:763, frequent)
- DDX6 (DEAD-box helicase 6): intellectual developmental disorder with impaired language and dysmorphic facies (OMIM:618653, 1/4)
- DUOX2 (dual oxidase 2): Familial thyroid dyshormonogenesis (ORPHA:95716, frequent)
- DUOXA2 (dual oxidase maturation factor 2): Familial thyroid dyshormonogenesis (ORPHA:95716, frequent)
- ELN (elastin): Autosomal dominant cutis laxa (ORPHA:90348, occasional)
- EP300 (EP300 lysine acetyltransferase): Rubinstein-Taybi syndrome due to CREBBP mutations (OMIM:180849)
- FAM111A (FAM111 trypsin like peptidase A): Autosomal dominant Kenny-Caffey syndrome (ORPHA:93325, very frequent)
- FAM20C (FAM20C golgi associated secretory pathway kinase): Osteosclerotic bone dysplasia (ORPHA:1832, very frequent)
- FBLN5 (fibulin 5): Autosomal dominant cutis laxa (ORPHA:90348, occasional)
- FGFR2 (fibroblast growth factor receptor 2): Saethre-Chotzen syndrome (ORPHA:794, frequent); Saethre-Chotzen syndrome (OMIM:101400); Apert syndrome (OMIM:101200)
- FGFR3 (fibroblast growth factor receptor 3): Saethre-Chotzen syndrome (ORPHA:794, frequent)
- FLNA (filamin A): Melnick-Needles syndrome (ORPHA:2484, very frequent); Melnick-Needles syndrome (OMIM:309350)
- GABRD (gamma-aminobutyric acid type A receptor subunit delta): 1p36 deletion syndrome (ORPHA:1606, frequent)
- GeneID:105259599: Silver-Russell Syndrome 1 (OMIM:180860)
- GINS3 (GINS complex subunit 3): Meier-Gorlin syndrome 9 (OMIM:621512, 1/1)
- GLI3 (GLI family zinc finger 3): Greig cephalopolysyndactyly syndrome (OMIM:175700, occasional)
- HESX1 (HESX homeobox 1): Hypothyroidism due to deficient transcription factors involved in pituitary development or function (ORPHA:226307, frequent)
- HSD17B4 (hydroxysteroid 17-beta dehydrogenase 4): d-bifunctional protein deficiency (OMIM:261515, 1/2)
- HSPG2 (heparan sulfate proteoglycan 2): 1p36 deletion syndrome (ORPHA:1606, frequent)
- IGF2 (insulin like growth factor 2): Silver-Russell Syndrome 1 (OMIM:180860)
- IYD (iodotyrosine deiodinase): Familial thyroid dyshormonogenesis (ORPHA:95716, frequent)
- KCNAB2 (potassium voltage-gated channel subfamily A regulatory beta subunit 2): 1p36 deletion syndrome (ORPHA:1606, frequent)
- LHX3 (LIM homeobox 3): Hypothyroidism due to deficient transcription factors involved in pituitary development or function (ORPHA:226307, frequent)
- LHX4 (LIM homeobox 4): Hypothyroidism due to deficient transcription factors involved in pituitary development or function (ORPHA:226307, frequent)
- LMNA (lamin A/C): mandibuloacral dysplasia with type A lipodystrophy (OMIM:248370, 9/9)
- LUZP1 (leucine zipper protein 1): 1p36 deletion syndrome (ORPHA:1606, frequent)
- MAF (MAF bZIP transcription factor): Aymé-Gripp syndrome (ORPHA:1272, occasional); Ayme-Gripp syndrome (OMIM:601088, occasional)
- MMP23B (matrix metallopeptidase 23B): 1p36 deletion syndrome (ORPHA:1606, frequent)
- MTX2 (metaxin 2): mandibuloacral dysplasia progeroid syndrome (OMIM:619127, 5/7)
- NAA10 (N-alpha-acetyltransferase 10, NatA catalytic subunit): Ogden syndrome (OMIM:300855); Ogden syndrome (ORPHA:276432, frequent)
- PDGFRB (platelet derived growth factor receptor beta): acroosteolysis-keloid-like lesions-premature aging syndrome (OMIM:601812)
- PDPN (podoplanin): 1p36 deletion syndrome (ORPHA:1606, frequent)
- POU1F1 (POU class 1 homeobox 1): Hypothyroidism due to deficient transcription factors involved in pituitary development or function (ORPHA:226307, frequent); pituitary hormone deficiency, combined, 1 (OMIM:613038)
- PPP1R21 (protein phosphatase 1 regulatory subunit 21): neurodevelopmental disorder with hypotonia, facial dysmorphism, and brain abnormalities (OMIM:619383, 1/6)
- PRDM16 (PR/SET domain 16): 1p36 deletion syndrome (ORPHA:1606, frequent)
- PRIM1 (DNA primase subunit 1): primordial dwarfism-immunodeficiency-lipodystrophy syndrome (OMIM:620005, 3/10)
- PRKCZ (protein kinase C zeta): 1p36 deletion syndrome (ORPHA:1606, frequent)
- PROP1 (PROP paired-like homeobox 1): Hypothyroidism due to deficient transcription factors involved in pituitary development or function (ORPHA:226307, frequent)
- PTDSS1 (phosphatidylserine synthase 1): Lenz-Majewski hyperostotic dwarfism (OMIM:151050, 4/4); Lenz-Majewski hyperostotic dysplasia (ORPHA:2658, very frequent)
- RERE (arginine-glutamic acid dipeptide repeats): 1p36 deletion syndrome (ORPHA:1606, frequent)
- RNF125 (ring finger protein 125): Tenorio syndrome (OMIM:616260, 1/6)
- RNU12 (RNA, U12 small nuclear): craniosynostosis-anal anomalies-porokeratosis syndrome (OMIM:603116); Craniosynostosis-anal anomalies-porokeratosis syndrome (ORPHA:85199, very frequent)
- ROR2 (ROR family WNT receptor 2): brachydactyly type B1 (OMIM:113000); autosomal recessive Robinow syndrome (OMIM:268310)
- RPS19 (ribosomal protein S19): Diamond-Blackfan anemia 1 (OMIM:105650)
- SH3PXD2B (SH3 and PX domains 2B): Frank-Ter Haar syndrome (OMIM:249420)
- SKI (SKI proto-oncogene): 1p36 deletion syndrome (ORPHA:1606, frequent)
- SLC5A5 (solute carrier family 5 member 5): Familial thyroid dyshormonogenesis (ORPHA:95716, frequent)
- SPEN (spen family transcriptional repressor): 1p36 deletion syndrome (ORPHA:1606, frequent)
- TBCE (tubulin folding cofactor E): Autosomal recessive Kenny-Caffey syndrome (ORPHA:93324, frequent)
- TG (thyroglobulin): Familial thyroid dyshormonogenesis (ORPHA:95716, frequent)
- TPO (thyroid peroxidase): Familial thyroid dyshormonogenesis (ORPHA:95716, frequent)
- TSHB (thyroid stimulating hormone subunit beta): Isolated thyroid-stimulating hormone deficiency (ORPHA:90674, frequent)
- TWIST1 (twist family bHLH transcription factor 1): Saethre-Chotzen syndrome (ORPHA:794, frequent); Saethre-Chotzen syndrome (OMIM:101400)
- UBE4B (ubiquitination factor E4B): 1p36 deletion syndrome (ORPHA:1606, frequent)
- USP7 (ubiquitin specific peptidase 7): Hao-Fountain syndrome due to USP7 mutation (OMIM:616863, 1/7)
- ZIC1 (Zic family zinc finger 1): craniosynostosis 6 (OMIM:616602, 2/9)
- ZMPSTE24 (zinc metallopeptidase STE24): mandibuloacral dysplasia with type B lipodystrophy (OMIM:608612, 1/1)

Further genes annotated to more specific terms (28):
- ADAMTS2 (ADAM metallopeptidase with thrombospondin type 1 motif 2)
- ANKRD11 (ankyrin repeat domain 11)
- ANTXR1 (ANTXR cell adhesion molecule 1)
- ASPA (aspartoacylase)
- ATP6V1A (ATPase H+ transporting V1 subunit A)
- ATP6V1E1 (ATPase H+ transporting V1 subunit E1)
- BANF1 (barrier to autointegration nuclear assembly factor 1)
- CCN2 (cellular communication network factor 2)
- COL1A1 (collagen type I alpha 1 chain)
- DSE (dermatan sulfate epimerase)
- GH1 (growth hormone 1)
- GRB10 (growth factor receptor bound protein 10)
- H19 (H19 imprinted maternally expressed transcript)
- HDAC4 (histone deacetylase 4)
- MED12 (mediator complex subunit 12)
- MMP2 (matrix metallopeptidase 2)
- NCAPG2 (non-SMC condensin II complex subunit G2)
- NLRP3 (NLR family pyrin domain containing 3)
- PEX14 (peroxisomal biogenesis factor 14)
- PEX19 (peroxisomal biogenesis factor 19)
- PEX2 (peroxisomal biogenesis factor 2)
- POLR3A (RNA polymerase III subunit A)
- RPS6KA3 (ribosomal protein S6 kinase A3)
- RUNX2 (RUNX family transcription factor 2)
- SEC23A (SEC23 homolog A, COPII component)
- SMC3 (structural maintenance of chromosomes 3)
- TOMM7 (translocase of outer mitochondrial membrane 7)
- ZFX (zinc finger protein X-linked)

Phenotype: Delayed cranial suture closure
Infants normally have two fontanels at birth, the diamond-shaped anterior fontanelle at the junction of the coronal and sagittal sutures, and the posterior fontanelle at the intersection of the occipital and parietal bones. The posterior fontanelle usually closes by the 8th week of life, and the anterior fontanel closes by the 18th month of life on average. This term applies if there is delay of closure of the fontanelles beyond the normal age.
Identifier: HP:0000270
Synonyms: Broad late closing cranial sutures; Delayed closure of fontanel; Delayed closure of fontanelles; Delayed closure of fontanels; Delayed closure of the fontanelles; Delayed fontanel closure
Parent terms: is a Abnormality of cranial sutures
Child terms with annotated genes: Delayed closure of the anterior fontanelle (37)
